Organism: Mus musculus
Source: RegNetwork

Targets (1056):
Lrig2, Pten, Golga1, Phf2, Cluh, Ubp1, Chga, Pam, Slc72a1, Map4k4, Ca2, Hopx, Brwd1, Cdx2, Xkr9, Nr1d2, Trak1, Braf, Fam3c, Slc25a53, Slc8a1, Slc2a3, Rorb, Adam12, Ets1,
Yipf4, Slc25a25, Kat2b, Tmem9b, Scoc, Phlda1, Ccl7, Eed, Nbea, Mier3, Syncrip, Mat2a, Man2a1, Unc5a, Zfp820, Atp2a2, Ss18l1, Ppm1b, Glcci1, Lrrc32, Eps8, Rnase9, Brd1, Armcx3, Slc25a3,
Ppp3ca, Defb29, Faf1, Kmt2c, Msi2, Ergic2, Tab2, Tsn, Il6, Krt33a, Akirin1, Tlr4, Klhl29, Rad21, Rspo2, Tom1l1, Rab8b, Pros1, Sim1, Kmt2b, Slc9a6, Sall4, Thrb, Ran, Spice1,
Mrpl13, Cyp46a1, Trim3, Slmap, Epb41l3, Cdh8, Rfk, Tbc1d15, Olfm1, Zfp976, Apba1, Sec22c, Tmed4, Rin2, Pcdhac2, Papolg, Tmem127, Plpp3, Il1a, Phf20l1, Zfp36l2, Wdfy3, Bcl9, Arhgef28, Slc18a2,
Cenpi, Zfp982, Yy1, Cdk17, Zc3h11a, Pigo, Cald1, Vcan, Tgfbr1, Tmem144, Wdr82, Iqcm, Dlg2, Mfsd6, Adam22, Agfg1, Xpo7, Il7, Mcl1, Cdo1, Slc4a10, Mturn, Nfib, Myh10, Spire1,
Zbtb4, Sec24a, Xk, Snai2, Etnk1, Tmem87b, Nudt13, Pitpnb, Mapre2, Dmrtc2, Ppp3r1, Plcl2, Afg3l2, Tmed8, Entpd6, Kbtbd8, Phf3, Inpp5a, Bhlhe40, Stim2, Nmnat2, C2cd5, Nlk, Cdk8, Ttc39b,
Adhfe1, Ctdspl, Tcerg1, Scai, Prkcd, Dnajc13, Foxj3, Tcf7l2, Hmbs, Sgpp1, Npepps, Cmpk2, Sox5, Satl1, Rassf10, Podxl, Ippk, Slc25a37, Dock10, Grm1, Pak4, Epc1, Actl6a, Tspan13, Rad23b,
Med8, Pcdha10, Gskip, Osgin1, Cdc7, Metap1, Osbpl8, Rab6b, Arrdc3, Aqr, Trim39, D7Ertd443e, Zfp14, Whamm, Cntnap3, Vps41, Onecut2, St8sia4, Aplp2, Med12l, Mbnl1, Dclk1, Cacnb2, Sowaha, Calm1,
Nol8, Mex3a, Rubcn, Mtmr12, Etf1, Map2k1, Dpp10, Notch2, Gtf2e2, Nkap, Rab11fip2, Pdia6, Vldlr, Grik2, Erf, Tbc1d1, Lmo3, Zic3, Tmcc1, Tmem116, Rai1, Per2, Nufip2, Cd69, Pla2g4a,
Prom2, Pcdha11, Lemd3, Dlgap1, Creb1, Klhdc10, Zic2, Spata9, Zfp619, Marcks, Hand2, Lrrn1, Slc30a7, Lhx6, Pdik1l, Aff4, Olfm3, St8sia3, Arhgef37, Phactr1, Dynll2, Fndc3b, Taf9b, Pawr, Chst2,
Pik3r3, Slc38a2, Bend3, Igf2bp3, Ccdc25, Prtg, Acsl4, Heca, Fhip1b, Zdhhc21, Rnf150, Ywhag, Ppp1r3c, Atp5mg, Pcdha3, Mybl1, Osbpl6, Kcnma1, Srpk2, B4galt1, Spag9, Pnpla8, Rpia, Ptbp2, Dock4,
Mip, Mink1, Adamts19, Pgbd1, Tgfbi, Synpr, Prrc2c, Lcorl, Psmf1, Mboat2, Lin7c, Atp11a, Mboat1, Tent4b, Mospd1, Prkra, Dicer1, Sel1l, Ddit4l, Gid4, Rnf34, Zbtb34, Rimklb, Lbr, Adamtsl1,
Cxcr3, Lamc2, Zscan12, Zfp622, Hprt1, Zzz3, Irf2bpl, Prdm4, Wnk1, Dusp10, Htr1a, Pgm5, Dock1, Dazap2, Ndrg2, Trim2, Arf6, Eya3, Prl6a1, Cbfa2t2, Nr6a1, Zfp697, Pacs2, Apcdd1, Astn1,
Arih2, Zfp280d, Trim44, Tchhl1, Rbm25, Jcad, Pnisr, Adcy1, Api5, Adgrl4, Kcnq5, Zmynd11, Pcdhac1, Phc3, Dsg3, Mmp14, Ino80, Aftph, Ereg, Elavl4, Ccnk, Cnksr3, Rps6ka6, Septin11, Ube2n,
Unkl, Hycc2, Lhx9, Cggbp1, Rbm27, Ogt, Pom121, Ccar1, Zdhhc3, Arrb2, Atp8b1, Cnot2, Fasl, Sfxn5, Gpsm1, Cask, Xiap, Pcnp, Alg2, Adgrb3, Pabir2, Wasl, Slitrk2, Cdc42bpa, Resf1,
Maea, Spry4, Entrep3, Mlxip, Phip, Spata4, Ddit4, Rasl10b, Hpgd, Fmnl2, Ncald, Zyg11b, Chek2, Fcho2, Clint1, Hyou1, Meikin, Cdc40, Negr1, Kcns2, Arsj, Vps50, Kpna1, B3galt5, Ythdf3,
F830045P16Rik, Lin7a, Klhl1, Lrp12, Jade2, Gabra1, Csnk2a2, Sart3, Ibtk, Gfpt1, Hey2, Tmem62, Eeig1, Dcbld2, Hook2, Nap1l1, Selenof, Gpcpd1, Stag1, Zfp207, Dcun1d1, Esr1, Abca12, G3bp2, Dennd4c,
Hs6st2, Gata6, Rassf1, Eif4a2, Usp33, Itm2a, Pnrc2, Tox, Cnot6l, Tmem94, Tm9sf4, Rabgef1, Dip2c, Cxadr, Lmx1a, Lin28a, Eif2s2, Rnf145, Adm, Csnk1g3, Pcdha6, Tbc1d14, Hoxa, D430041D05Rik, Arf3,
Uchl1, Aff1, Hlf, Mtf1, Zbtb24, Timp3, Ilf3, Dnal1, Col15a1, Luzp1, Cul3, Pcdha9, Cecr2, Mlx, Cntn4, Cep41, Tbpl1, Rex2, Pde1c, Ccn1, Cops2, E2f5, Yipf6, Wdr37, Rcbtb2,
Cbx4, Baiap2, Taf2, Msantd3, Sipa1l2, Ccp110, Sik3, Prox1, Grk2, Cbx5, Acvr2a, H3f3a, Zdhhc7, Rsf1, Tnfrsf11b, Cdyl, Tnfaip1, Muc20, Itga1, Bcr, Tgif2, Snn, Etv6, Lsmem1, Tmem71,
Cd4, Pdk4, Cacna2d2, Slc25a32, Ptbp3, Pdhx, Tnf, Card11, Sirt1, Rasa2, Atxn1, Fryl, Pax9, Atp11c, Fhip1a, Atg5, Ptpn9, Wnt9a, Arl5a, Hic2, Slc30a1, Cabs1, Fgfr2, Sema6d, Cnksr2,
Dpysl2, Cpd, Usp42, Ccnj, Ipo8, Tmem168, Tnrc6b, Cnr1, Lmbrd2, Taok1, Ankrd13c, Anapc16, Tanc2, Septin8, Pcdha5, Chd9, Ssx2ip, Greb1l, Plekhm3, Rlf, Map3k10, Hoxa1, Gdpd1, Phactr2, Mex3c,
Nrxn1, Birc6, Zxdb, Mphosph8, Cks1b, Evx1, Sin3b, Rnaset2b, Btla, Hcn2, Rhebl1, Map1a, Acer2, Dnajb5, Cbx7, Dhx57, Galnt1, Ube3c, Mlf1, Tbl1xr1, Itga3, Akirin2, Rbm22, Timm17b, Lmo1,
Ube3d, Mybpc1, Fmr1, Sema4g, Phox2b, Gnao1, Igf2bp2, Itsn1, Fbxl3, Rreb1, Dr1, Aplf, Six2, Gda, Jarid2, Ncbp1, Acsl1, Otoa, Kif3b, Camk2g, Septin3, Sdhb, Gpc6, Tomm70a, Mcc,
Lrba, Rapgef2, Zfp286, Plxdc2, Sec11a, Slc24a3, D630045J12Rik, Akap6, Clasp1, Dmxl2, Sfmbt1, Pi4k2b, En2, Cul5, Trim71, Adarb1, Spats2l, Cyb5b, Edem1, Rbm47, Ric3, Senp2, Nipal4, Nfatc2ip, Spdl1,
Plcg1, Txndc12, Ppip5k2, Ube2h, Tsc22d2, Mepe, Hck, Ankrd52, Gigyf1, Cpne4, Ino80d, Ankfy1, Mindy2, Plxnc1, Ing5, Atp2b1, Deptor, Nbr1, Zfp980, Card6, C1qtnf7, Qki, Slc25a36, Il3, Trappc10,
Myb, Smg7, Crebzf, Slc35f3, Sat1, Ehd4, Pcdha1, Fbxo11, Dek, 4921524J17Rik, Kpnb1, Rbpj, Cd163, Flt1, Reep1, Cst6, Peak1, Dop1a, Nrep, Syt3, Cenpf, Erc2, Ebf3, Cd2ap, Ppfia1,
Scgb3a2, Tbl1x, H13, Mapk1, Mtpn, Otud4, Atp6v1a, Katnbl1, Derl1, Wwox, Cops8, Ccser2, Zfp449, Samtor, Zfc3h1, Vrk3, Mmrn1, Acap2, Rnf169, Nfat5, Hoxb5, Gpbp1, Bach2, Pknox2, Cpeb1,
Id2, Wfdc13, Cttnbp2nl, Clock, Nr3c1, 1700066M21Rik, Pak5, Cblb, Picalm, Cds2, Pspc1, Pbx1, Mterf3, Mamdc2, Sfr1, Gdi1, Lyrm1, Tcra, Ubn2, Sp1, Col16a1, Nav2, Dio2, Galnt16, Reps2,
Acer3, Ankrd49, Miga2, Pias3, Gpd1l, Tnik, Lclat1, Nceh1, Zfp600, Gapvd1, Itga6, Togaram1, Rnf6, Tcim, Atp1b1, Slc19a2, Btbd3, Ctcf, Vsx1, Mtcl1, Des, Ankrd50, Pcdha4, L1cam, Adrb3,
Wtap, Smad7, Grm5, Lin28b, Psmd14, Nacc2, Neo1, Ythdc2, Egr1, Gas5, Gls, Agpat1, Thnsl1, Sos1, Zfhx4, Zfp704, Esm1, Tardbp, Schip1, Csnk1g1, Pbsn, Larp4, En1, Cpne2, Hoxa11,
Dync1li2, Mkrn1, Ptgr3, Rtcb, Sox6, Otud1, Naa20, Klf15, Epha7, Grb10, Arnt2, Mycbp2, Nmnat3, Zfp36l1, Snrpa1, Nova1, Map1b, Asph, Ugt8a, Dlgap2, Atp8a1, Pals1, Pafah1b2, Selenos, Ankrd44,
Jdp2, Dcx, Ahnak, Limch1, Epha4, Armc2, Tmem151b, Elp4, Reck, Cd96, Pcdha8, Trak2, Zbtb41, Mogs, Foxk1, Prlr, Epc2, Rab27a, Nptn, Kcnh1, Psap, Klhl42, Senp1, Proser1, Carm1,
Cdkn2aip, Idh1, Mblac2, Fndc3a, Ttc14, Pcdha7, Fgfr3, Adamts5, Map9, Sema4c, Dock7, Adamts1, Edil3, Naa50, Zeb2, S1pr1, Ppfibp2, Arhgef7, Crebrf, Shoc2, Nr1h4, Rnmt, Fign, Armc8, Ado,
Baz2b, Ap1ar, Bcl2l11, Ipmk, Kcnc2, Ca11, Tnfsf11, Selenoi, Tab3, Igsf9, Nrp2, Kank2, Igdcc3, Ralgapb, Prkag2, Apoh, Grk6, Herc6, Rap1b, Zcchc2, Pcdha12, Slf2, E2f7, Plekha3, Cdkl2,
Pdgfra, Lgalsl, Pon2, Dip2b, Npcd, Kitl, Ube2l3, Aifm3, Tulp4, Foxb1, Bcl6b, Trpm3, Ap1s2, Med26, Bclaf1, Qser1, Scamp2, Lrch1, Runx1, Rgma, Zfp800, Klhl2, Hipk1, Hnrnpa0, Osbpl3,
Brinp3, Fam81a, Plk4, Zfp652, Ddx3x, Gpr22, Pcdha2, Zbtb7a, Rhoh, Lif, Sbno1, Rala, Rlim, Oog3, Pdap1, Stk35, Rsrp1, Dmtn, Fnip2, Palb2, Gse1, Bcl2, Mbnl2, Zfp607b, Wsb1,
Camta2, Ncoa2, Inpp5e, Fbxo41, Specc1l, Zc3h6, Nsmaf, Sec24c, Zfp90, Iqsec2, Cyp1b1, Atf2, Wdr20, Fsd1l, Actr2, Klf6, Wapl, Nptxr, Fat3, Nol4, Igsf11, Psen2, Pnma8a, Pafah1b1, C77370,
Fos, Pramel39-ps, Ank1, Pi4k2a, Prkaa1, Mb21d2, Dgkb, Mex3b, Arfgef2, Rmnd5a, Kank1, Dtx4, Zfand6, Hmgb2, Zfp975, Ptgs1, Prickle2, Zbtb43, Adam11, Acvr1c, Cadm2, Tmem178b, Gng2, Rbm26, Ubl3,
Drd1, Lrp4, Slc35d2, Kcna4, Manba, Hsp90b1, Ppm1k, Rbbp7, Ipo5, Mecp2, Stc1, Syne1, Zfp664, Zfp942, Marchf6, Cdc50a, Akt3, Rps6kb1, Mark1, Chic1, Grm7, Afap1, Zfhx3, Tm6sf1, Celf2,
Ghsr, Lonrf1, Eif2s1, Rab11a, Rassf8, Plppr4, Crybg3, Thoc2, Otud7b, Bptf, BC017612, Yod1, Gatm, Baz2a, Elavl2, Rasl2-9, Plekhj1, Eya1, Kmt2a, Tm9sf3, Ap1s3, Lats1, Slitrk1, Ube2b, Robo2,
Gnaq, Nkain2, Fkbp1a, Mga, Ythdf2, Srsf7, Tmem123, Klhl5, Rsbn1, Stxbp6, Inpp4a, Nnt, Fbxo33, Pakap, Tbc1d4, Atp2b2, Phtf2, Spty2d1, Lpp, Mapt, Cldn12, Sertad2, Nhsl1, Mtf2, Hexim1,
Atp8b2, Tgfbr3, Fam120c, Foxp1, Zfp979, Gria2

Regulator: mmu-miR-181a-5p
